Transcription factor: TFDP1 (transcription factor Dp-1)
Species: Homo sapiens
Database: ChEA3, Enrichr query co-occurrence library
Content: the 300 genes that most often appear with the factor in gene lists submitted for enrichment analysis

Co-occurring genes (298):
CCNA2, RRM2, AURKB, CDC20, BHLHE40, TOP2A, MCM3, LRIG1, CDK1, MCM4, MCM7, PCNA, DNMT1, MCM6, NCOA3, FEN1, BIRC5, CCNB1, POLR1B, PLK1, MCM5, MYC, MAD2L1, RRM1, HMGB2,
RANBP1, UBE2C, AURKA, NUSAP1, LMNB1, KPNA2, MYBL2, GMNN, TUBB2A, STMN1, EZH2, TYMS, PARP1, UHRF1, HSPD1, PRC1, CCND1, TK1, CDK4, CDC45, MKI67, TUBA1B, HOOK2, CCNB2, RAN,
CDC25A, MELK, CKS2, FOXM1, CHEK1, FANCA, SMC4, H2AZ1, KIF20A, CKS1B, TPX2, KIF11, CCNE2, MTHFD2, PBK, RFC5, HSPA8, CDK2, GINS2, EPRS1, TRIP13, CDCA8, LDHA, DDIT4, MCM10,
H2AX, HNRNPAB, KIF2C, MRPS7, E2F2, CDKN1A, CDCA7, SLC25A21, EGR1, BRCA1, MSH6, RFC2, CDC6, TMPO, TFRC, HSP90AA1, ATAD2, RFC4, RACGAP1, TMEM97, DUT, SLC7A5, ASF1B, CCNF, CTPS1,
ANLN, ASPM, SRMS, BUB1B, CENPF, CDCA3, MRPS12, SRSF2, ECT2, PAICS, CENPE, NCAPG, SOAT2, PTTG1, BUB1, E2F1, KIF23, PSAT1, CSE1L, DTL, NCAPD2, JUN, TACC3, FOS, SKP2,
CDT1, HMMR, DEK, CDCA5, UBE2T, RFC3, PA2G4, NCAPG2, CEP55, NUCLEOLIN, HELLS, NOP56, SMC2, ENO1, DDR2, NASP, ACTB, C1QBP, POLE2, RMRP, TIMELESS, CDKN3, MAT2A, TUBB4B, HSPH1,
TUBA1C, DLGAP5, CENPA, NCAPH, ZWINT, PRIM1, CYCS, HNRNPA2B1, TTK, FKBP4, SRSF1, NPM1, GAPDH, HSP90AB1, TIPIN, CTDSP2, S100A9, EXO1, USP1, PGAM4, HNRNPD, DDX39A, DNAJC9, DHFR, HMGA1,
EIF5A, RAD51, TRAF3, GTSE1, PITRM1, SSRP1, RPA3, SET, SNRPD2, PKM, RAD51AP1, LBR, CDK6, KIF14, TPI1, DDX21, ITM2C, VDAC1, SPC25, CHEK2, GINS1, GNPDA1, PPY, CCNE1, HAT1,
G3BP1, RUVBL1, STAT1, HMGB1, PRNP, TUBB6, PRMT1, NOLC1, YBX1, IMPDH2, FABP5P1, POLR1G, PLK4, SYNCRIP, KPNB1, ESPL1, PHGDH, ORC6, CEBPB, CENPN, GNAS, CHAF1B, TOPBP1, FANCI, POLA1,
NEK2, CLSPN, KIF4A, SHCBP1, LGALS1, STIP1, PXDN, CKAP2, SNRPB, SLC25A15, PGK1, VIM, MTHFD1, TUBA1A, UNG, CENPM, CELSR1, PCLAF, SHMT2, SPDL1, CCT6A, E2F8, DUSP6, NAP1L1, SLBP,
PPA1, FASN, IER3, RRS1, KIF22, PTBP1, NDC80, SRSF7, CD44, HJURP, INSIG1, DCK, HNRNPM, CHAF1A, DKC1, TRIM28, HIF1A, NDC1, POLR1A, ALDOA, ASNS, DCTPP1, HPRT1, CCND3, NT5DC2,
CDCA2, IPO5, ANXA2, PFN1, RCC1, YBX3, ETS1, FBXO5, LMNB2, TAGLN2, SLC25A5, NOP58, SUV39H1, CDC7, FBL, YWHAH, FIGNL1, NUP93, SPAG5, CCT5, SQLE, DTYMK, XBP1P1
